Organism: Saccharomyces cerevisiae S288C
Source: Alliance of Genome Resources disease annotations
Evidence codes: IEA electronic annotation

Associated genes (8):
- CTT1 (catalase T): marker via orthology, IEA based on CAT (Hsa)
- RAD10 (DNA repair protein RAD10): implicated via orthology, IEA based on ERCC1 (Hsa)
- RAD4 (Rad4p): implicated via orthology, IEA based on XPC (Hsa)
- HMX1 (Hmx1p): marker via orthology, IEA based on HMOX1 (Hsa)
- UTP21 (rRNA-processing protein UTP21): implicated via orthology, IEA based on WDR36 (Hsa)
- STE6 (ATP-binding cassette a-factor transporter STE6): implicated via orthology, IEA based on ABCB1 (Hsa)
- CTA1 (catalase A): marker via orthology, IEA based on CAT (Hsa)
- CTS2 (putative chitinase): marker via orthology, IEA based on CHIA (Hsa), CHIT1 (Hsa)

Disease: allergic rhinitis
A rhinitis that is an allergic inflammation and irritation of the nasal airways involving sneezing, runny nose, nasal congestion, itching and tearing of the eyes caused by exposure to an allergen such as pollen, dust, mold, animal dander and droppings of cockroaches or house dust mites.
Identifier: DOID:4481
Synonyms: allergic rhinitides; ALRH; atopic rhinitis; non-seasonal allergic rhinitis; perenial allergic rhinitis; pollenosis
Parent terms: is a respiratory allergy; is a rhinitis
